Tbp (TATA box binding protein)
Mus musculus, TFLink, small-scale evidence

Targets (8):
- Polr2f (polymerase (RNA) II (DNA directed) polypeptide F): chromatin immunoprecipitation assay, inferred by curator [GTRD, TRRUST]; PMID 29087512, 22013162, 27924024
- Plppr3 (phospholipid phosphatase related 3): inferred by curator [TRRUST]; PMID 1698607, 29087512
- Prg2 (proteoglycan 2, bone marrow): chromatin immunoprecipitation assay, inferred by curator [GTRD, TRRUST]; PMID 1698607, 29087512, 27924024
- Ntrk1 (neurotrophic tyrosine kinase, receptor, type 1): chromatin immunoprecipitation assay, inferred by curator [GTRD, TRRUST]; PMID 29087512, 27924024, 19643914
- Nf1 (neurofibromin 1): chromatin immunoprecipitation assay, inferred by curator [GTRD, TRRUST]; PMID 15767669, 29087512, 27924024
- Csrp3 (cysteine and glycine-rich protein 3): chromatin immunoprecipitation assay, inferred by curator [GTRD, TRRUST]; PMID 27924024, 29087512, 7835344
- Fgf23 (fibroblast growth factor 23): chromatin immunoprecipitation assay, inferred by curator [GTRD, TRRUST]; PMID 29087512, 15671080, 27924024
- Fos (Fos proto-oncogene, AP-1 transcription factor subunit): chromatin immunoprecipitation assay, inferred by curator [GTRD, TRRUST]; PMID 15767669, 29087512, 27924024
